nucleobase-containing compound kinase activity
Escherichia coli K-12, Gene Ontology annotations

Catalysis of the transfer of a phosphate group, usually from ATP or GTP, to a nucleobase, nucleoside, nucleotide or polynucleotide substrate.

Identifier: GO:0019205
Parent terms: is a kinase activity
Child terms with annotated genes: nucleoside diphosphate kinase activity (2); deoxynucleoside kinase activity (1); nucleoside kinase activity (2); deoxynucleoside phosphate kinase activity, ATP as phosphate donor (4); nucleoside monophosphate kinase activity (5)
Aspect: molecular function
Evidence codes: IEA electronic annotation

Genes annotated directly (1):
- adk (adenylate kinase): enables, IEA

Further genes annotated to more specific terms (11):
- cmk (cytidylate kinase)
- gmk (guanylate kinase)
- gsk (inosine/guanosine kinase)
- ndk (nucleoside diphosphate kinase)
- pyrH (UMP kinase)
- tdk (thymidine/deoxyuridine kinase)
- tmk (Tmk)
- udk (uridine/cytidine kinase)
- uspG (universal stress protein G)
- yghR (putative ATP-binding protein YghR)
- yghT (putative ATP-binding protein YghT)
